PMC8792531-13073 2022 1013 MOESM6 ESM.xlsx-10 HEK SARS 0 01 RIComFDR 0 25-Unnamed 0 EPHA3
Homo sapiens, Enrichr library Rummagene kinases

Study: PMC8792531
Set type: gene sets mined from supplementary tables of open-access papers
Resource: https://rummagene.com/

Genes (28):
BAX, CCM2, ALG9, ERICH6B, DNM2, SMCHD1, TBC1D7, LYSET, NAGPA, FBXW10B, PDIA6, INTS6, PKHD1L1, ERGIC3, SLC30A1, DISP2, ALG5, GUCY2D, CCDC28A, INTS12, SLC33A1, FBXW10, EDC4, KBTBD7, EPN1,
TP53, ITFG2, TLNRD1
